ARF6
Homo sapiens, miEAA, miRTarBase mature

microRNAs (64):
hsa-miR-103a-3p, hsa-miR-1183, hsa-miR-1238-3p, hsa-miR-128-3p, hsa-miR-132-3p, hsa-miR-145-5p, hsa-miR-181a-5p, hsa-miR-181b-5p, hsa-miR-181c-5p, hsa-miR-181d-5p, hsa-miR-183-3p, hsa-miR-18a-5p, hsa-miR-18b-5p, hsa-miR-219a-2-3p, hsa-miR-219b-3p, hsa-miR-3074-5p, hsa-miR-30a-5p, hsa-miR-3185, hsa-miR-34a-5p, hsa-miR-3615, hsa-miR-3646, hsa-miR-3662, hsa-miR-3688-5p, hsa-miR-376c-3p, hsa-miR-3925-3p,
hsa-miR-3941, hsa-miR-4258, hsa-miR-4262, hsa-miR-4289, hsa-miR-4307, hsa-miR-4423-3p, hsa-miR-4452, hsa-miR-4477a, hsa-miR-448, hsa-miR-4496, hsa-miR-452-3p, hsa-miR-4643, hsa-miR-466, hsa-miR-4672, hsa-miR-4691-5p, hsa-miR-4729, hsa-miR-4735-3p, hsa-miR-4768-5p, hsa-miR-4773, hsa-miR-4789-3p, hsa-miR-486-5p, hsa-miR-488-3p, hsa-miR-5195-3p, hsa-miR-548as-3p, hsa-miR-548g-3p,
hsa-miR-5689, hsa-miR-583, hsa-miR-664a-3p, hsa-miR-670-3p, hsa-miR-6717-5p, hsa-miR-6749-3p, hsa-miR-6792-3p, hsa-miR-6833-3p, hsa-miR-6873-3p, hsa-miR-7152-5p, hsa-miR-7854-3p, hsa-miR-8053, hsa-miR-8060, hsa-miR-8069
